# negative regulation of exocytosis

Organism: Macaca mulatta
Source: Gene Ontology annotations
Aspect: biological process
Evidence codes: IBA biological aspect of ancestor; IEA electronic annotation

Any process that stops, prevents, or reduces the frequency, rate or extent of exocytosis.

Genes annotated directly (3):
- ANXA1 (annexin A1): involved in, IEA
- IL1RAPL1 (interleukin 1 receptor accessory protein like 1): involved in, IBA; IEA
- SNCA (synuclein alpha): involved in, IEA

Further genes annotated to more specific terms (15):
- PRKN (parkin RBR E3 ubiquitin protein ligase)
- RAB33B (RAB33B, member RAS oncogene family)
- CBARP (CACN subunit beta associated regulatory protein)
- CD300A (CD300a molecule)
- CCR2 (C-C motif chemokine receptor 2)
- ATP9A (ATPase phospholipid transporting 9A (putative))
- SPI1 (Spi-1 proto-oncogene)
- RAP1A (RAP1A, member of RAS oncogene family)
- VPS4B (vacuolar protein sorting 4 homolog B)
- RAP1B (RAP1B, member of RAS oncogene family)
- MAMU-F (major histocompatibility complex, class I, F)
- CD84 (CD84 molecule)
- RAB7A (RAB7A, member RAS oncogene family)
- NCKAP1L (NCK associated protein 1 like)
- STXBP3 (syntaxin binding protein 3)

Identifier: GO:0045920
Synonyms: down regulation of exocytosis; down-regulation of exocytosis; downregulation of exocytosis
Parent terms: is a regulation of exocytosis; is a negative regulation of secretion by cell
Regulates: negatively regulates exocytosis
Child terms with annotated genes: negative regulation of regulated secretory pathway (10); negative regulation of constitutive secretory pathway (1); negative regulation of exosomal secretion (4)
